Curated Gene Ontology annotations of one organism
Evidence codes: ISS sequence or structural similarity

plastid (cellular component, GO:0009536)
- matK (Maturase): located in, ISS PMID:10588717

Organism: Oryza rhizomatis
